Organism: Homo sapiens
Source: Enrichr library ENCODE Histone Modifications 2015 (part 2 of 2)
Set type: genes marked by a histone modification in a cell type, from ChIP-seq
Resource: http://genome.ucsc.edu/ENCODE/downloads.html

Genes, continued:
BMAL2, SREK1IP1, DOCK2, COG1, LOC100506757, TCEANC, ESRRA, VPS26B, ZNF623, GTF2IRD1, XK, RPS28, ABRACL, MAP3K13, SUGP1, EREG, ZXDB, SPEF1, KDM4D, LOC642846, HAR1B, TRPC4AP, GZF1, MIR623, BLNK,
TMX2, ZNF547, AP5S1, RPS15, PTPN21, SLC19A1, FANCI, ZNF564, SNORD68, LIPN, BCAS2, HELLS, YIPF1, ING2, STRIP2, PKIA, LRRC61, TIMMDC1, MMP28, FAM120C, BTBD10, SLC16A9, H2BC26, BOLL, ENHO,
TVP23B, LOC100505715, NBPF3, GABRR1, HOXA13, TMEM74, TSPAN33, LOC340544, TEF, MFSD2B, TOPORS, ODAD3, SLF2, NOP14, LINC00421, CTNNBIP1, TOM1L2, CA12, TMEM156, SMAGP, RAB26, UBTD1, MAP3K14, N4BP2L1, POLR1G,
CNTN1, PSME1, MGMT, ZIC3, NECAP1, SLC30A6, LOC100268168, RIMKLA, HMSD, SLC4A11, STRA13, ZDHHC5, OPLAH, MSRB3, RSAD2, IL18, MT1E, SYPL2, THAP7-AS1, TCTN1, PUM3, METTL17, EMC1, ERBB4, LRFN4,
ARIH2OS, SPA17, RPL39L, AIDA, LINC01816, WFDC1, NME8, PET100, LOC100507032, ZNRF2P2, ART5, LOC286189, KLHL23, LRRC70, CDC6, GATB, HMGN4, RAET1K, MDGA2, COX4I1, ABCG2, FLVCR1, DMAC2L, PKMYT1, ABCB8,
USP51, RBM12, DLX1, LRP6, AP3M1, YIPF6, GSTCD, TYW1, MN1, SNRNP70, LOC100128338, CYP2U1, EXD3, TYW1B, CORO1B, CYP4V2, BBS4, ENTR1, AP2A1, ZNF566, LOC400236, PALS2, GPKOW, ABCB10, ZNF514,
RGS17, VPS50, PEX11A, EIF2A, KCNK15, GLMN, NAT10, GTF2H2C, ATP5MK, ABCD2, CDK13, TMEM204, TNRC18, TK1, RNF13, PAN3, CPSF3, PASK, EFNA4, DDX11, HNRNPUL2-BSCL2, ZNF581, MIMS1, AASDH, ZNF221,
NICN1, TPGS1, CENPN, C1R, ZNF579, MXI1, PGAM1, ALDOC, EPB41L4A, HS2ST1, OLFML2A, FAM90A1, ZNF165, FZD9, ZSCAN21, LAMC1, SNX24, ESR2, ZNF300, RBM10, PYCR1, SPAG16, MAP3K9, USP20, BMPR2,
SMYD2, ZSWIM5, PIGB, HMG20A, KLHL42, UCP1, ASAP2, SLC25A19, FBXW7, RAB13, POLA1, LOC96610, CEP70, TMEM158, SEH1L, TRMU, PPOX, LOC645434, RTL10, SH3TC2, MRPS2, PNISR, GTF2E1, HILPDA, ZNF468,
TSC2, TTC22, ODAD4, H2AC14, SLC35C1, CCNE2, WDR12, H2BC10, DVL1, ADAMTS3, KLHL5, PDGFB, GOLIM4, ALKBH6, PAM, ZCCHC9, MIR4707, GYS1, PAQR5, EXOSC4, SEPTIN7P9, LOC100132352, SACK1H, FRMD3, NEUROD4,
SPMAP1, EIF3F, GNB1L, OTUD3, RAB11FIP2, KIF20B, DCAF10, DNAJC28, ARG2, ZNF177, ZFAND4, SLC38A1, OCEL1, LOC100133315, DYNC2I2, LZTR1, COL25A1, ARL6, RFX8, PPM1E, PLCD1, SHARPIN, CEP89, DOCK8, CTNS,
MOB2, CYB5D1, MYLK-AS1, LOC550643, PSMG1, PSMC3, PTPN23, RAD54L, P3H4, TBX3, SNORA48, PARP16, HOXD1, MESP2, BRIX1, SPINK2, CCDC169-SOHLH2, WT1, PRXL2B, RPP40, CYP2J2, ZNF784, PITRM1, PLEKHM3, TNFRSF14,
MDGA1, FRMD5, KCNS3, TRNP1, ERCC2, PRR14, CLP1, C15orf40, LOC339807, RPL27A, HIVEP1, TMEM203, PSMB8, PIGW, TAB3, ALDH1A2, CUL1, FNDC4, AR, BLM, LTBP2, MIR3665, RABEP1, TRAPPC11, KCMF1,
PSMA2, FAM225B, MTMR9, LOC148709, PTGFRN, PPWD1, CRLS1, RAB15, NSUN5P1, CKMT2, CKAP2, ATP1A1-AS1, LOC286002, FAM114A2, CNOT8, FCRL6, BPNT1, KLF11, RCBTB2, GSTT1, WDR73, MTARC2, COQ8B, CC2D2A, ZFYVE21,
CNKSR2, CCDC180, GPR150, PICK1, ZNF501, FBXL4, HGF, COMMD3, CYB5D2, TET1, GLI3, BRPF1, BMX, FAHD2A, SLC35A3, ACOT12, STX4, C20orf96, UBAP2L, ST3GAL3, SERHL2, ADGRG6, SDF2, MRPL44, MIR27A,
LOC154761, TCAF2, AREL1, ANKRD18DP, C6orf120, USP3, MRE11, ITGB3BP, C3orf70, PCDHGB3, ZNF20, STARD9, LOC100130987, BID, TCF7L2, CUL7, PLCXD1, MDK, CDK2, CFAP20DC, MADD, JADE2, LOC100506660, TTC21A, TIMM22,
ZKSCAN7, SNORD43, SNRPA, HYAL3, ETNK2, RAB40B, LOC554206, GTPBP3, TMX2-CTNND1, KCNE5, VMA12, PPP1R36, NOL4L, ZNF214, LOC387647, MIR3153, CTSW, SETMAR, ARHGEF39, GINS1, POLR2J, ULK1, MIR4683, LINC00339, DSC3,
CACNA1C, MIR31HG, SNORD50B, KIF3C, KANK1, ZNF70, VAMP2, GPRASP3, PRRX2, CCDC157, IFT70B, CABCOCO1, MAP3K3, ASAP3, UNC50, SHCBP1, XTBD1, FGF14-IT1, MBOAT4, PCGF6, ORMDL3, SGCB, ITPRIPL2, ELL3, CCDC24,
ZNF600, BRCA1, RNF123, FAM241B, ATG4D, WDR38, CD163L1, ADAMTS5, MIR199B, PTPN18, PGAM5, JPH1, HLA-DPB2, NRP2, NME4, SNORD74, ZNF420, KCNJ5-AS1, CABYR, PHC1, THAP7, FUBP3, C1orf159, CCT6A2P, BCAP29,
SEC16A, TYW5, TSR1, SPG7, LIG4, ZRANB3, IGF2BP2, SEMA6A, SGO1, INO80D, VPS13C, LIG1, MGC45800, ENTREP3, PEX13, PDCD10, CFAP44, LRRCC1, EXO1, RPLP1, MZT2A, CPNE1, LOC100131434, NR2F1-AS1, NSDHL,
GPR176, IFI27L2, ARSA, DCXR, TOR1B, NEFH, NDUFB11, PITPNB, SUV39H2, ZNF582, ZCRB1, FRA10AC1, NUDT11, RRP7BP, MEGF9, TENT5D, KIAA1614, PDCL3, RAB36, DPY30, SMIM26, SHE, PLXDC2, COX11, HERC1,
DNAJB14, E2F6, RABL2B, LNPEP, TMEM185B, GIGYF2, LOC375196, DNAJC19, HAUS3, ZNG1E, MIR4479, LOC100128881, CCDC167, NUP188, SIKE1, BSN-DT, RAB11FIP4, NFYA, THSD1, ACVR1C, C19orf73, INO80, SLAIN2, IL17D, RSRC1,
LOC81691, PDCD7, SLC5A6, ZFP82, RFC5, NUDCD1, CCNA1, SMC2, ERCC1, TAF10, KIAA0319L, CHRNA7, GNAI3, ZNF33B, PFKFB2, NAA80, SLC6A4, NMNAT1, ZMYND12, CFAP46, CUL2, NR2C2, PDZRN4, USP53, TMEM60,
MIS12, LOC643733, TBCK, PCDHGA7, GPR37, VTI1B, TTC27, PRH1-PRR4, PCDHGB2, LARP4, ZNF583, ZNF99, RPL36A, COA5, THAP8, RNF5P1, FABP5, DPH6, PLK4, SLC26A8, ZFX, THYN1, ZNF334, ARHGAP33, SURF1,
SPATS1, TRAPPC2B, PILRA, INTS7, APOBEC3D, BCR, ANAPC1, SF3B2, DYNLT2B, CLEC12A, DET1, RAP1GDS1, KIAA0040, AMOTL2, CD37, SLC22A5, PARD3B, SPATA4, LAMB2, EIF2B1, ARL15, BIN1, RPP38-DT, SLC19A3, MCM10,
GPATCH4, CREB3L1, HSPA12A, SPTLC1, STK32C, RAB27A, DTX3L, LINC01138, GCSAM, LOC100128292, ZNF461, MIR3941, RNF146, MCM3, TGIF2, JAZF1-AS1, MLF2, REEP6, CCDC137, CDKL3, DDX11L2, ACTRT3, TRAIP, PPP1R12C, PTPN6,
SNRPD3, CMSS1, LOC100132707, PM20D2, BCKDHB, CEP250, PTPRS, FABP3, ZNF440, KHDC4, LOC100507466, MCFD2, TM9SF2, DDX1, LGALSL, OLFML2B, RAC1, BPHL, CCDC184, PIP4K2C, HNRNPUL2, CDHR2, PDAP1, ACY3, PELO,
B4GALT7, SDHAP3, OAF, GARIN5A, CCDC82, USE1, CDCA7L, TMEM138, MIR548AN, DIAPH3, PALS1, POLR2M, CHN1, SMG7-AS1, UGDH, SNHG12, ACVR2B, SRP9, GPR39, DSN1, TRIM14, LOC100288428, MSL3B, ZRSR2, NAPEPLD,
INPP4B, DZANK1, SOX13, EPG5, CECR2, PIAS4, TCIRG1, KIF5A, CRIP3, ELOVL6, ARL6IP4, STAG1, MTOR, GPR107, BPGM, F2R, ZNF781, MMACHC, REEP5, MAT2B, CD99L2, LGALS2, C4orf33, GOLGA3, RAB33B,
GALNT6, PRTG, PYGO1, LOC284648, UBLCP1, ITM2B, INSR, ZNF174, KNOP1, TSTD2, GOLT1A, FBXO21, ZNF544, GFM2, NKX2-6, LOC494558, C1orf74, PCDHGA3, BIVM, SH3GL3, IL15, TMEM167B, ARHGAP42, EPB41L3, NCR3LG1,
POLG, LRRC45, FN3KRP, PACS1, ENO4, RARRES1, PRDM10, LRFN2, KIF20A, SIPA1L3, PGBD2, LSM3, PLOD1, POLR1H, TNFAIP2, NARS1, HIPK1, FBXL3, SEPTIN3, GUCY2D, ZNF253, PELI2, CDK11B, ZNF148, SLIRP-OT1,
TIAM1, PCDH10, MOB4, PDIA3, NKTR, ICE1, RAB1B, MRPS24, ZIK1, BCKDHA, TASOR2, BNIP3, MRPS30, TWSG1, TTC31, CDKN3, TRHDE, FTL, MARCHF5, KY, COL13A1, PLOD2, HIGD2B, PTPDC1, IRGQ,
CMTM8, IFT74, ARVCF, CENPH, LOC150381, LOC100507086, RBMS3, SH2D1B, NIM1K, RPL23AP53, DDX59, RASSF7, ZBED3, SLK, CXCL2, MPI, PTGFR, CCL2, CARD19, CENPS, IRAK1BP1, BRD8, TMEM234, POU4F1, CR2,
TLK2, CIC, NXT1, DOK7, MRTO4, WFS1, ACTR5, ARHGAP24, TUBB2A, HECTD4, POLR3K, MLF1, FAM131A, ANKRD39, ADGRA2, ILDR1, FBXO45, NOMO3, NUDT17, PRPSAP1, EIF4EBP1, CAPS2, OXER1, EMSY, CHD3,
NPHP3, MYZAP, GTF2F1, DNAJB5, CPNE3, METTL14, CNPY3, ELOVL5, SKIC8, ATRX, ZNF503, DHX57, UNC45A, C11orf91, ZDHHC21, SPATA33, EXOSC1, ZNF234, CLTCL1, MAPKAPK5-AS1, AKR1A1, CNOT10, SLC35E2B, USP31, DTX3,
DDX10, SSBP4, CFAP92, CFAP161, EEF1DP3, LRRC42, ZNF227, HOXB4, LOC100859930, HNRNPA1L2, TTC23L, NMRAL2P, POLR2J4, SLC35G1, MRPL13, GSTA4, PCDHGB5, LINC00954, LOC100132111, AGBL5, FAM229B, LOC391322, NDUFS3, MIB2, SNTA1,
GTF2H3, GDPD5, BRPF3, XYLB, PPARGC1A, CBLL1, DEMA1, LOC728024, MIR4783, GPA33, ADGRE1, ZNF718, URB1-DT, CAGE1, SRM, HSPA7, HPRT1, ARL1, TTPA, SLC25A43, TEC, NCOA2, WDR37, MIR4488, RAB5B,
PA2G4, KLRG2, CLMP, POLR3F, ARL6IP6, METTL2A, TCF25, LOC100302401, ERAL1, PARVG, NUP88, GDF7, APEX2, GUSBP5, SLC13A5, GCHFR, TMT1B, HEYL, KCTD15, UBQLN1, ZNF605, EPHX1, EMC8, LOC100505894, LOC100289341,
INTS12, MIR647, TRAM1L1, CASP5, RDH14, ID1, NPRL2, MTFMT, TMEM97, LOC100507246, ADAT3, CDKN2B-AS1, TRAPPC6A, PARD6B, TRPC1, FBXO43, ZC3H18, SCAMP4, LILRA1, NEK10, ORC2, CWF19L2, SSTR2, TLE1, LYSET,
CDK6, DRAM1, RASAL1, CCDC141, SGK3, BMP8B, ZFP69, USP49, LOC646278, DCBLD2, CAMK4, FHAD1, KMT5B, C3orf38, RNF25, CMYA5, TTC38, ZNF382, MEX3B, STEAP2, ZNF502, ACAD11, ZC3H15, SIGLEC6, TWF1,
CYB561D2, NFE2L2, CA5BP1, ARMC1, LINC02915, RNU6ATAC, PGM5, P4HA2, CCDC171, MYBL2, INSM1, PIDD1, NTPCR, DPM1, PCCA, TMEM25, PIGK, ZDHHC3, EFNB2, MIR4777, VCF1, ALKBH7, MARK2, PIGA, FAABTP,
H1-10-AS1, NCBP2, ADPRM, BTF3L4, UQCRH, NPHP1, LOC344595, RIMS3, PCNX4, BORA, PIGV, SPIN2B, MRPL39, WDR45, ASAH2B, PMVK, PCDHA3, KIF23, BRD10, ANKLE2, RIBC2, GLI4, CEP104, TMEM145, IL12A,
ZNF763, AMER1, ZNF284, ZBTB20, RBM25, JADE1, KCNN3, ABTB1, COA8, NOL6, ILDR2, TRMT10A, EPHB1, TEN1-CDK3, KCTD9, MIR320A, MGC16703, YRDC, TMEM143, H2BC11, NQO1, FMO4, ZNF415, ADTRP, WIPF1,
DR1, ZNF321P, NSA2, LOC730101, CA2, TASP1, TCHP, EFCAB7, KNDC1, INSM2, RNF125, GORAB, MND1, GLUL, YJU2, ZNF829, TBC1D19, ZNF761, BRAP, TMEM14A, CFAP95, ENPP1, EPHX2, LDAH, WASHC2A,
KBTBD3, YWHAQ, SRSF11, FGD1, ERVFRD-1, CALR3, CTR9, RPS6KB1, AMIGO1, PTCHD3, CCDC117, HPN, POLE, PLXNA3, FAM174A, ERICH3, WHAMMP3, LILRB1, EDEM1, GGH, SLAMF1, APLN, NPC2, ATAD5, AGBL3,
IGSF9B, DBIL5P, HIGD2A, MIGA2, PEX39, KCNC4, PSMD13, LARS1, CCDC28A, CEP131, ZNF444, CA5B, TXNDC17, DNAJA3, GSTP1, PMM2, CHCHD6, NMI, DRC4, ARSK, DDX51, LOC375190, RHOC, SMUG1, IKBKB,
SNORD26, FAM86FP, KPNA2, DECR1, ENAH, ZNF23, LOC729156, FADS2, PKDREJ, TIMM8B, LOC253039, ZNF641, KLRG1, WTAP, ADM2, ZSWIM7, EFTUD2, COQ6, GJA3, ZNF143, ZDHHC8, LRRC10B, MASTL, CCSER2, FERMT2,
LOC283089, YTHDF2, CCDC74A, ZNF223, DISP3, ARMC6, PON3, RBBP5, UBE2Z, KDM8, TRPC2, MIR935, CRIM1, CLEC10A, ENSA, MTG2, RNGTT, TLE2, EIF2B5, AHI1-DT, PLAAT1, IKZF1, STIP1, FBXO10, PPP1R42,
SLC71A2, NICOL1, CCT6A3P, RO60, LOC150776, TAF2, MON2, OPHN1, FYTTD1, ZNF664, ZNF664-FAM101A, CADM2, ZSCAN2, LOC730102, PAWR, L3HYPDH, MIR1470, MIR596, ZNF587, TEKT4P2, TSC22D3, MOAP1, ZNF431, NEMP1, BBS5, CROT,
ITGB1BP1, CENPA, MAST2, NOTCH2NLA, RNF138, GTF2A1, BBS9, BMS1, HUNK, MSX2, SUPT5H, LOC442421, ECD, RBP4, ZNF628, DHRS4, ZNF577, FBF1, SUMO1P1, LNP1, NRN1, ZNF460, EML5, EML3, PHB1,
PDPR, ZNF18, MTBP, CIAPIN1, SUGP2, TSSK3, AMZ2, LETM1, PIK3CD, SPAG5, NFRKB, ZMYND10, CDCA5, ZNF428, MTERF1, CADM1, TNKS2, SETD1B, SMAD1, LOC388588, TLCD3A, KIAA0513, PLEK2, SPACA5, LOC100130557,
HOXB7, FEM1A, LSS, COA6, CCDC61, RECQL, EIF1AX, VBP1, RPS19, WDR75, ANKRD20A5P, ATAD1, TEX9, PROX1, SNF8, RNF10, LINC00115, PAK6-AS1, AFMID, QKI, KLHL20, LMNB1, BCAS3, RASA1, SERF2,
ACO2, ANTKMT, SLAIN1, CSTA, INTS15, RNLS, NDUFAF2, ZNF57, SUZ12, KIF11, LYPD5, NUDT9, ACOT11, ZG16B, CARF, PSMC4, LOC100505483, PDE4B, APOBEC3F, GBE1, ZNF354C, FBXW9, USH1C, YWHAH-AS1, POLE3,
ADAP2, BORCS7-ASMT, FUT2BP, NOL3, GFER, SSBP1, RGL2, NOD1, PAX5, RNF215, OBI1, PPP2R3C, NF1, CEP41, NAIF1, P4HTM, SERHL, HES6, MRPS6, POM121C, ZNF595, PFKM, BAIAP3, ALKBH4, KIF2C,
OCIAD2, MRPL12, CEP290, DYNLRB1, PEF1, MATCAP1, UBL7, NDUFAF5, HADHA, ZNF787, MIR212, SLC25A38, ARPIN, NIPSNAP3A, RUVBL2, CATSPERE, PLPPR3, PARP11, COPZ1, INTS4, BLVRA, EIF3I, ZMAT3, CD320, DKK2,
ARHGAP23, SHPRH, ZMYM1, FLT3, CYB561D1, CACFD1, FAM47E-STBD1, ARID1A, LAPTM4A, TSPAN9, TRIM61, LOC100129250, PTRHD1, SMC1B, RNF216, SPTBN1, PALD1, HNRNPA3, DCHS2, LOC100271836, PIP5K1A, NOC4L, WDR77, SLC4A4, PLAGL1,
PGM1, ATP8B4, DAP3, LOC100127983, ZNF580, TMEM161B, STXBP6, CSF1R, GUCY1B2, ZMYND19, KIN, TOB2P1, SPATA6L, ZNF79, FKTN, ZSCAN25, RPA1, PRMT2IP, COL24A1, FAN1, TMEM108, NPHP3-ACAD11, SYT7, MRPL55, UBR7,
PPIL3, PMF1-BGLAP, SLC16A1, ADGRG5, DNAH11, ZC3HAV1, SH3BGRL3, MIR632, CDIPT, ANKMY1, ECI2, RTN4RL1, HEATR1, COLQ, GCSH, KRABD4, MAVS, MBTPS2, AFF3, ADGRV1, NMB, ALKBH1, RALGAPA1, CLCN4, ZNF175,
CUEDC1, UBP1, P4HA3, ZNF133, NOVA1, ZNF335, C8orf48, C19orf33, ZNF93, CEPT1, TBL3, SPATC1, ZNF655, OGFOD1, THOC1, EOLA1, MTARC1, CIBAR1, COG8, FAM219B, KDM5B, RETSAT, LOC151475, CYP46A1, FOXC1,
SNX5, ANKDD1A, MIR34B, MFN1, YY1AP1, ZNF22, DIPK2A, MIR3154, FAHD1, PIH1D2, IDH3B, CDO1, CACNA2D1, CISH, FST, KDM4C, SETD3, HORMAD2, KCTD19, FAM3A, NBPF1, MRPL2, ATRNL1, RPL23AP82, CENPT,
PABPC1L, ERCC6L, LOC728613, ENOSF1, ZNF773, RPL32P3, TMEM18, MBNL1-AS1, PAX3, KANK2, SMIM29, BORCS7, CTDP1, GPAT3, WDR93, LOC100506368, LCA5, RPL41, CDR2, KCNIP2, ARL2, AUTS2, TMEM255B, RNF212, ARX,
EGR4, GUSBP1, SAXO6, EBF1, SNRPD2, FBXW8, RRP36, SNX14, LDOC1, CORO7-PAM16, PRICKLE3, THEM4, PPP3R1, FDX1, NGLY1, DMWD, TBX20, EHHADH, TBC1D14, POLDIP2, GPR84, LIG3, AADAT, ATG10, IL6,
VAV2, TINF2, TEFM, PHF10, AKIP1, RNF19B, STRADA, NDUFA13, PLSCR4, GPAA1, CYP2E1, METTL6, TMEM130, TAF6, ZKSCAN8, ZNF239, TOP2A, COA7, HMGB1, RUNX2, METTL24, ZNF419, CBX2, ZBTB18, LINC01530,
GET3, RFTN1, ITPRIPL1, CHMP4C, RAB33A, ZCCHC14, IRF6, NBR2, ZNF844, MPPED2, NKAPL, MSANTD2, TRIM13, CAMKMT, RABL2A, THAP12, LENG1, TNS1, RBM42, ZC3HAV1L, BICC1, MT1M, SLC39A9, TTLL13, ARHGEF28,
RSPH14, SUPT6H, PUS7, COA4, NDUFA10, RNF20, NAP1L3, LLGL2, KPTN, GTF2I, RIDA, ASCC2, NEK6, CCDC169, ST8SIA1, VWA8, EN2, ZNF571, GALNT10, FAM222A, HELZ, HPDL, HOMER1, TBCD, ABAT,
ZNF433, LOC728190, SULT1C4, CCDC138, USP5, CNPY4, C12orf75, RAD1, ZNF813, ALOX12, EMC2, ARSJ, TTC4, LOC643037, MAN2C1, CCZ1B, C9orf78, TMED10, DHDH, RPS2, CBX3, PWP1, MIR3184, SSH3, NHLRC3,
ZSCAN23, FARSB, IST1, YIPF3, SLC39A10, PLS1, MYL9, SRD5A1, TCF12, MAP4, TEX264, PTS, IPO13, ALG14, C14orf119, CARMIL2, CEP44, H2AC25, RSPRY1, GON7, KHDRBS2, CCDC102A, PRTN3, CDK19, MIPOL1,
PRPF3, TMEM69, H2BC15, FGD6, CPQ, TMTC2, ARHGAP27, BMS1P4, DAP, FBXL15, CD300A, NR1H2, CIMAP3, ANXA2R, POP4, QSER1, HEATR6, LRRC36, PCNX2, ZNF792, WDR11, RPS21, SENP1, CYRIB, TXN,
C6orf62, ISY1, LAP3, ZNF697, TOM1L1, HDAC11, ANKRD42, LOC100190938, WDFY4, ALDH18A1, CSTF1, LOC100128071, MOK, ULBP2, NKX2-3, ATP23, ZCCHC17, KLF12, WDFY3, PGBD1, ZNF343, SKIDA1, BBX, PITPNC1, LPAR3,
ENPP5, MAP1S, ZHX2, CFAP263, EFCAB10, RNU4ATAC, CNIH3, TEPSIN, CLDN23, IDNK, CSRP2, CCDC9, DMAP1, SDHD, MRPS31, BAIAP2L1, RGS9BP, GFOD2, DIS3L, RGS9, OGDHL, DLGAP1-AS1, B9D2, RNF103-CHMP3, RSPO3,
GSTM4, LRWD1, RALGPS1, C2orf76, RLN2, C9orf43, LRAT, ZCWPW1, ZNF568, ISM2, STXBP5, CORO7, PHB2, SLC25A14, G6PD, KBTBD11, STX3, CENPS-CORT, TSEN54, NECTIN3, ACP2, MIR574, ZNF675, HAX1, TP53INP2,
SCLT1, DDX12P, RBM7, TADA2A, DDX54, FBXL9P, ADAT2, ZNF487, B4GALT4, AHSA1, RAMP2, WDR70, DXO, AP5B1, SRRM1, DYNC2I1, TRAPPC4, WWTR1-AS1, RPL36A-HNRNPH2, KCNH1, ANKRD26P3, MCF2L, TMEM64, IFT38, LMBRD2,
CAMKV, KLF3-AS1, FBXO5, RAB23, CCDC124, UBE2Q2, ARPIN-AP3S2, FZD7, MIR1914, NIPAL1, CCDC28B, SLC27A3

Set: H3K4me3 CD14-positive monocyte hg19
